NONMMUG020072
Mus musculus, miEAA, NPInter mature

microRNAs (6):
- mmu-miR-5624-3p
- mmu-miR-369-3p
- mmu-miR-376c-3p
- mmu-miR-532-5p
- mmu-miR-149-5p
- mmu-miR-6540-5p
